Compound: NUCC-0000362
Species: Homo sapiens
Database: Probes & Drugs

Targets (6):
- HSD17B10 (hydroxysteroid 17-beta dehydrogenase 10): biochemical pActivity 4.4
- HTT (huntingtin): biochemical pActivity 4.55
- KDM4E (lysine demethylase 4E): biochemical pActivity 4.4
- MAPK1 (mitogen-activated protein kinase 1): biochemical pActivity 4.6
- RORC (RAR related orphan receptor C): biochemical pActivity 5.55
- TSHR (thyroid stimulating hormone receptor): biochemical pActivity 4.6
